meiotic septin complex
Candidozyma auris, Gene Ontology annotations

A heterooligomeric septin complex that acts during meiotic cell division.

Identifier: GO:0032152
Parent terms: is a septin complex
Aspect: cellular component
Evidence codes: IEA electronic annotation

Genes annotated directly (1):
- CDC10 (septin CDC10): part of, IEA
